negative regulation of TORC1 signaling
Drosophila melanogaster, Gene Ontology annotations

Any process that stops, prevents or reduces the frequency, rate or extent of TORC1 signaling.

Identifier: GO:1904262
Synonyms: down regulation of TORC1 signal transduction; down regulation of TORC1 signaling; down-regulation of TORC1 signal transduction; down-regulation of TORC1 signaling; downregulation of TORC1 signal transduction; downregulation of TORC1 signaling
Parent terms: is a negative regulation of TOR signaling; is a regulation of TORC1 signaling
Regulates: negatively regulates TORC1 signaling
Aspect: biological process
Evidence codes: IBA biological aspect of ancestor; IEA electronic annotation; IGI genetic interaction; IMP mutant phenotype; NAS non-traceable author statement; TAS traceable author statement

Genes annotated directly (16):
- gig (gigas): involved in, IMP PMID:16627617; IGI with Tsc1 PMID:22493059; IMP PMID:23878397; IMP PMID:25826530; 2 more
- Nprl2 (Nitrogen permease regulator-like 2): involved in, IMP PMID:24786828; NAS PMID:24786828; IGI with Wdr24 PMID:27166823; IGI with mTor PMID:27672113; 3 more
- wrd (well-rounded): involved in, IMP (part of negative regulation of insulin receptor signaling pathway) PMID:20444422
- AMPKalpha (AMP-activated protein kinase alpha subunit): involved in, IMP PMID:25826530; IBA
- Tsc1 (Tsc1): involved in, IMP PMID:16627617; IGI with gig PMID:22493059; IMP PMID:23878397; IGI with gig PMID:28829944
- PRAS40 (Proline-rich Akt substrate 40 kDa): involved in, IGI with gig PMID:23878397; IBA
- Nprl3 (Nitrogen permease regulator-like 3): involved in, IMP PMID:24786828; NAS PMID:24786828; IGI with Wdr24 PMID:27166823; IMP PMID:27166823; 3 more
- RpL10Ab (Ribosomal protein L10Ab): involved in, IMP PMID:34843464
- Pdk1 (Phosphoinositide-dependent kinase 1): involved in, TAS PMID:36899949
- Sesn (Sestrin): involved in, IMP PMID:29123071; IMP PMID:35859173; IBA; IEA
- Iml1 (Increased minichromosome loss 1): involved in, NAS PMID:24786828; IMP PMID:25512509; IMP PMID:27672113; IBA
- Wdr59 (WD repeat domain 59): involved in, IMP PMID:36577058
- Pten (Phosphatase and tensin homolog): involved in, IMP PMID:28829944
- Ptp61F (Protein tyrosine phosphatase 61F): involved in, IMP PMID:36384105
- CG11596 (uncharacterized protein): involved in, IMP PMID:38514639
- ex (expanded): involved in, IMP PMID:36384105

Complexes and other annotated entities (1):
- GATOR1 complex: involved in, NAS PMID:24786828
